Factor: ZBTB2 (zinc finger and BTB domain containing 2) (part 1 of 4)
Species: Homo sapiens
Database: GTRD 20.06
Method: at least one ChIP-seq meta-cluster of the factor in the promoter, -1000 to +100 bp from the transcription start site

Bound genes (9651):
A2M-AS1, AAAS, AADAT, AAMDC, AANAT, AARS1, AARS2, AARSD1, AASDHPPT, AATBC, AATF, ABALON, ABAT, ABCA15P, ABCA17P, ABCA2, ABCA3, ABCA4, ABCA7, ABCB1, ABCB10, ABCB6, ABCB7, ABCB8, ABCB9,
ABCC1, ABCC10, ABCC12, ABCC3, ABCC5, ABCD1, ABCD3, ABCD4, ABCE1, ABCF3, ABCG2, ABHD10, ABHD11, ABHD12, ABHD13, ABHD14A, ABHD14A-ACY1, ABHD14B, ABHD15, ABHD18, ABHD6, ABI1, ABI2, ABI3, ABITRAM,
ABL1, ABLIM2, ABLIM3, ABR, ABT1, ABTB3, AC000035.1, AC002456.1, AC002470.1, AC002551.1, AC003009.1, AC003991.1, AC004054.1, AC004069.1, AC004492.1, AC004594.1, AC004597.1, AC004771.3, AC004803.1, AC004825.2, AC004839.2, AC004895.1, AC005013.1, AC005224.1, AC005225.2,
AC005256.1, AC005332.1, AC005332.4, AC005342.1, AC005486.1, AC005519.1, AC005523.1, AC005609.4, AC005609.5, AC005618.1, AC005696.1, AC005740.4, AC005753.1, AC005774.2, AC005789.1, AC005828.3, AC005901.1, AC005972.1, AC005972.3, AC006116.6, AC006116.9, AC006213.2, AC006435.1, AC006960.3, AC006974.1,
AC007223.1, AC007250.1, AC007375.3, AC007405.3, AC007601.2, AC007656.2, AC007834.1, AC007881.3, AC007922.1, AC007953.1, AC007991.3, AC008060.4, AC008164.1, AC008406.3, AC008438.2, AC008443.3, AC008522.1, AC008655.1, AC008667.4, AC008738.1, AC008738.2, AC008760.2, AC008764.6, AC008825.1, AC008875.1,
AC008878.3, AC008897.2, AC009093.2, AC009097.2, AC009097.4, AC009127.1, AC009133.2, AC009163.7, AC009292.2, AC009309.1, AC009320.1, AC009509.2, AC009570.1, AC009720.1, AC009779.5, AC009902.3, AC009961.1, AC010198.1, AC010271.2, AC010319.3, AC010319.5, AC010327.5, AC010333.3, AC010335.1, AC010336.1,
AC010401.1, AC010451.2, AC010487.3, AC010504.1, AC010547.2, AC010654.1, AC010735.2, AC010761.5, AC010761.6, AC010894.3, AC010980.1, AC011005.4, AC011352.1, AC011352.3, AC011374.1, AC011389.2, AC011445.2, AC011455.1, AC011466.1, AC011466.3, AC011468.5, AC011471.2, AC011472.3, AC011815.1, AC012073.1,
AC012366.1, AC012456.2, AC012507.3, AC012615.4, AC012676.1, AC013549.3, AC015795.1, AC015802.4, AC015813.1, AC015849.2, AC015967.1, AC016383.1, AC016405.2, AC016526.4, AC016722.3, AC016907.2, AC017083.1, AC017100.1, AC017104.1, AC017104.3, AC018553.2, AC018638.7, AC018761.2, AC018761.3, AC018814.1,
AC019131.1, AC020559.1, AC020659.2, AC020661.4, AC020765.2, AC020978.5, AC021422.1, AC021491.3, AC021549.1, AC022098.2, AC022146.2, AC022201.2, AC022509.3, AC022679.2, AC022706.1, AC022778.1, AC022784.3, AC022784.6, AC022884.1, AC022893.1, AC022929.2, AC023043.4, AC023300.1, AC023794.6, AC025048.1,
AC025165.5, AC025262.1, AC025437.4, AC025437.5, AC026369.2, AC026471.1, AC026523.1, AC026780.2, AC027307.1, AC027644.3, AC027796.1, AC034102.3, AC040904.1, AC040914.1, AC048341.2, AC048382.6, AC051619.6, AC051619.7, AC055716.3, AC055720.1, AC062004.1, AC064807.3, AC067930.1, AC068205.1, AC068295.1,
AC068389.2, AC068418.1, AC068473.5, AC068643.1, AC068672.1, AC068675.1, AC068724.1, AC068987.2, AC069213.1, AC073046.1, AC073050.1, AC073263.2, AC073314.1, AC073657.1, AC073957.1, AC074032.1, AC074286.1, AC078828.1, AC078852.2, AC078909.1, AC079171.1, AC079305.1, AC079414.1, AC079414.3, AC079610.1,
AC080188.1, AC083843.2, AC083880.1, AC084082.1, AC084125.1, AC087222.1, AC087280.2, AC087289.2, AC087392.5, AC087521.1, AC087623.2, AC087683.2, AC090150.2, AC090630.1, AC090791.1, AC090826.2, AC091045.1, AC091062.1, AC091167.5, AC091564.2, AC091736.1, AC091917.3, AC091965.1, AC092068.2, AC092431.1,
AC092590.1, AC092944.1, AC093010.2, AC093248.1, AC093424.1, AC093523.1, AC093620.1, AC093904.1, AC096669.1, AC096920.1, AC097358.2, AC097381.3, AC099508.1, AC099524.1, AC099786.3, AC099811.5, AC100778.1, AC100778.3, AC100793.2, AC100830.2, AC100839.2, AC103563.2, AC103564.1, AC103724.3, AC103740.2,
AC103925.1, AC104123.1, AC104187.1, AC104389.2, AC104411.1, AC104564.4, AC104640.1, AC104662.2, AC104984.1, AC104985.2, AC106028.2, AC106799.1, AC106874.1, AC108134.2, AC108134.3, AC108488.1, AC108865.2, AC108868.2, AC110058.1, AC110769.1, AC110769.2, AC112495.1, AC113331.1, AC114488.3, AC114730.1,
AC114803.1, AC114814.1, AC114956.3, AC115618.1, AC116036.2, AC116351.2, AC117500.3, AC118658.1, AC118754.2, AC120114.2, AC120498.9, AC121338.2, AC121761.2, AC121764.1, AC124067.4, AC125494.1, AC125603.1, AC125613.1, AC126773.6, AC127496.5, AC128709.3, AC129492.2, AC132872.2, AC132872.3, AC133106.1,
AC133550.3, AC133919.1, AC133919.2, AC134043.2, AC134312.6, AC135048.3, AC135050.3, AC135178.4, AC137579.2, AC139530.1, AC140725.1, AC142472.1, AC145285.2, AC145285.3, AC233280.1, AC233992.1, AC233992.3, AC242426.2, AC242426.3, AC243547.2, AC243585.2, AC243965.2, AC243967.3, AC244453.2, AC244517.11,
AC245052.1, AC245140.2, AC245884.8, AC254629.1, AC254633.1, ACAD10, ACAD8, ACAD9, ACADVL, ACAP3, ACAT2, ACBD4, ACBD5, ACBD7, ACCS, ACD, ACE, ACER2, ACHE, ACLY, ACOT11, ACOT13, ACOT7, ACOX2, ACOXL,
ACOXL-AS1, ACP1, ACP2, ACP3, ACSF3, ACSL1, ACSL4, ACSL5, ACSM1, ACSM5, ACSS2, ACTB, ACTL6A, ACTL8, ACTN2, ACTN3, ACTN4, ACTR1A, ACTR1B, ACTR3, ACTR6, ACTR8, ACVR1C, ACVR2A, ACY1,
ACY3, ACYP1, ACYP2, ADAM10, ADAM11, ADAM15, ADAM17, ADAM22, ADAM23, ADAMTS10, ADAMTS17, ADAMTS19, ADAMTS6, ADAMTS7, ADAMTS7P4, ADAMTS9, ADAMTSL5, ADAP1, ADAT2, ADCK5, ADCY4, ADCY7, ADD2, ADD3, ADGRA2,
ADGRB2, ADGRB3, ADGRD1, ADGRE2, ADGRE5, ADGRF3, ADGRG1, ADGRG3, ADGRG6, ADGRG7, ADGRL1-AS1, ADGRL2, ADHFE1, ADIPOR2, ADIRF, ADISSP, ADM, ADNP, ADORA1, ADORA2A, ADORA2B, ADPGK, ADPGK-AS1, ADPRM, ADPRS,
ADRA1B, ADRA1D, ADRA2A, ADRA2B, ADRM1, ADSL, ADSS1, ADSS2, ADTRP, AF129075.2, AF131216.4, AF287957.1, AFAP1, AFDN, AFF1, AFG2B, AFG3L1P, AFMID, AFTPH, AGAP1-IT1, AGAP2, AGAP2-AS1, AGAP3, AGBL3, AGFG1,
AGFG2, AGGF1, AGO1, AGO2, AGPAT5, AGR2, AGRN, AHCY, AHCYL1, AHCYL2, AHNAK, AHRR, AHSA1, AIDA, AIFM1, AIG1, AIMP1, AIMP2, AIPL1, AIRIM, AJM1, AJUBA, AK2, AK3, AK4,
AK5, AK9, AKAP1, AKAP1-DT, AKAP17A, AKAP19, AKAP7, AKAP8L, AKIP1, AKIRIN2, AKR1B1, AKR1C2, AKT1, AKT2, AKTIP, AL008636.1, AL008718.2, AL009181.1, AL021393.1, AL021878.2, AL022315.1, AL022328.1, AL023881.1, AL031123.2, AL031432.3,
AL031600.2, AL031773.1, AL031848.1, AL034428.1, AL034548.1, AL049597.2, AL049874.3, AL050338.1, AL080251.1, AL080276.2, AL096814.1, AL109811.4, AL109945.1, AL117378.2, AL121845.4, AL121944.1, AL121985.1, AL121987.1, AL121988.1, AL132711.1, AL132801.1, AL133346.1, AL133396.2, AL135936.1, AL136099.1,
AL136301.1, AL136309.4, AL136361.1, AL137802.2, AL137856.1, AL138831.2, AL138899.1, AL139035.1, AL139099.2, AL139099.4, AL139124.1, AL139384.2, AL139412.1, AL139424.1, AL139807.1, AL157371.1, AL157813.1, AL158151.2, AL160291.1, AL161668.1, AL161756.1, AL162231.2, AL162591.2, AL162595.2, AL163953.1,
AL353708.3, AL353732.1, AL354707.1, AL354919.2, AL355482.1, AL355870.1, AL355994.3, AL356108.1, AL356488.2, AL356489.1, AL356859.1, AL357033.3, AL357127.1, AL357140.2, AL357673.2, AL357936.1, AL358613.2, AL359182.1, AL359317.1, AL359710.1, AL359711.2, AL359878.1, AL359915.1, AL360012.1, AL360182.2,
AL390066.1, AL390195.1, AL390816.2, AL392046.1, AL392089.1, AL442128.2, AL445190.1, AL445248.1, AL445490.1, AL450267.1, AL450344.3, AL450469.1, AL451085.1, AL499627.1, AL512274.1, AL512288.1, AL512604.3, AL513165.1, AL513211.1, AL513314.1, AL583722.2, AL589843.1, AL590714.1, AL590787.1, AL590867.1,
AL591222.1, AL591926.5, AL592071.1, AL596087.3, AL603910.1, AL627171.1, AL627230.5, AL645608.8, AL645941.1, AL732292.2, AL807740.1, ALAD, ALAS1, ALCAM, ALDH1A2, ALDH1L1, ALDH3A1, ALDH3A2, ALDH3B1, ALDH3B2, ALDH5A1, ALDH7A1, ALDOA, ALG1, ALG10,
ALG10B, ALG13, ALG1L9P, ALG2, ALG3, ALG5, ALG6, ALG8, ALG9, ALKBH2, ALKBH3, ALKBH5, ALMS1, ALOX12B, ALOX12P2, ALOX15, ALOX5, ALOXE3, ALPL, ALYREF, AMACR, AMANZI, AMDHD1, AMFR, AMIGO2,
AMMECR1L, AMN1, AMN1-AS1, AMOTL2, AMPD1, AMPD2, AMPD3, AMT, AMZ2, ANAPC10, ANAPC11, ANAPC13, ANAPC15, ANAPC16, ANAPC2, ANAPC5, ANAPC7, ANGEL2, ANGPT1, ANGPTL4, ANK2, ANK3, ANKAR, ANKFN1, ANKH,
ANKHD1, ANKHD1-DT, ANKHD1-EIF4EBP3, ANKLE2, ANKRA2, ANKRD10, ANKRD11, ANKRD12, ANKRD13C, ANKRD13D, ANKRD18B, ANKRD19P, ANKRD2, ANKRD20A11P, ANKRD20A3P, ANKRD20A5P, ANKRD23, ANKRD24, ANKRD26, ANKRD28, ANKRD29, ANKRD31, ANKRD33, ANKRD36, ANKRD36B,
ANKRD39, ANKRD40, ANKRD42, ANKRD42-DT, ANKRD44, ANKRD46, ANKRD52, ANKRD53, ANKRD6, ANKRD62, ANKS1B, ANKS6, ANKUB1, ANO3, ANO6, ANO7, ANP32B, ANP32E, ANPEP, ANTKMT, ANTXR1, ANTXR2, ANXA11, ANXA2, ANXA2R,
ANXA4, ANXA7, AOX1, AP000347.2, AP000350.5, AP000424.2, AP000757.2, AP000769.2, AP000936.1, AP000944.1, AP001005.3, AP001062.2, AP001107.3, AP001107.5, AP001160.3, AP001267.1, AP001363.2, AP001412.1, AP001432.1, AP001922.6, AP001972.4, AP002358.1, AP002478.2, AP003031.1, AP003064.1,
AP003068.1, AP003071.1, AP003119.3, AP003174.1, AP003392.4, AP003419.3, AP004609.3, AP005131.2, AP005131.7, AP005432.2, AP007216.1, AP1G1, AP1G2, AP1M1, AP1M2, AP2A1, AP2A2, AP3B1, AP3B2, AP3D1, AP3M1, AP3M2, AP3S1, AP3S2, AP4B1,
AP4E1, AP5M1, AP5S1, APAF1, APBA1, APBA2, APBA3, APBB2, APBB3, APC, APC2, APEH, API5, APIP, APLF, APLN, APMAP, APOBEC3B, APOBEC3C, APOBEC3D, APOBEC3H, APOC2, APOC3, APOD, APOE,
APOL2, APOLD1, APOM, APOO, APP, APP-DT, APPBP2, APRT, AQP3, AQP4-AS1, AQP6, AQP7, AQR, ARAF, ARAP1, ARAP2, ARAP3, ARB2A, ARF1, ARF4, ARF5, ARFGAP2, ARFIP1, ARFRP1, ARG2,
ARHGAP1, ARHGAP12, ARHGAP21, ARHGAP22, ARHGAP23, ARHGAP24, ARHGAP25, ARHGAP26, ARHGAP27, ARHGAP28, ARHGAP29, ARHGAP4, ARHGAP40, ARHGAP42-AS1, ARHGAP45, ARHGAP9, ARHGDIA, ARHGDIB, ARHGDIG, ARHGEF1, ARHGEF12, ARHGEF15, ARHGEF16, ARHGEF17, ARHGEF18,
ARHGEF2, ARHGEF2-AS2, ARHGEF26-AS1, ARHGEF28, ARHGEF3, ARHGEF33, ARHGEF37, ARHGEF39, ARHGEF7, ARID1A, ARID1B, ARID2, ARID3B, ARID4B, ARIH1, ARIH2, ARK2N, ARL1, ARL13B, ARL14EP, ARL14EPL, ARL2, ARL2-SNX15, ARL3, ARL4A,
ARL5A, ARL5B, ARL6IP1, ARL8B, ARMC12, ARMC2, ARMC5, ARMC6, ARMC7, ARMCX2, ARMCX5, ARMH3, ARPC1A, ARPC2, ARPC3, ARPC5, ARPC5L, ARPP19, ARRB1, ARRB2, ARRDC2, ARSA, ARSB, ARSG, ARSK,
ARTN, ARV1, ASAP2, ASB13, ASB15-AS1, ASB5, ASB6, ASB7, ASB8, ASB9, ASCC1, ASCC3, ASF1A, ASF1B, ASGR1, ASIC1, ASIC4, ASL, ASNSD1, ASPHD1, ASPSCR1, ASRGL1, ASS1, ASTL, ASXL1,
ASXL2, ASXL3, ATAD1, ATAD2, ATAD2B, ATAD3B, ATAD5, ATAT1, ATCAY, ATF1, ATF4, ATF5, ATF6, ATF6-DT, ATF7-NPFF, ATF7IP, ATF7IP2, ATG101, ATG12, ATG16L1, ATG4B, ATG4C, ATG4D, ATG5, ATG7,
ATG9B, ATL1, ATL2, ATM, ATMIN, ATN1, ATOH8, ATOSA, ATOSB, ATP10B, ATP11C, ATP13A3, ATP13A4, ATP13A5, ATP1B3, ATP2A2, ATP2A3, ATP2B4, ATP2C1, ATP4A, ATP5F1C, ATP5F1D, ATP5MC2, ATP5ME, ATP5MFP1,
ATP5MG, ATP5MJ, ATP5MK, ATP5PDP1, ATP5PDP3, ATP5PF, ATP5PO, ATP6AP2, ATP6V0A1, ATP6V0A2, ATP6V0A4, ATP6V0B, ATP6V0C, ATP6V0CP3, ATP6V0D1, ATP6V0D1-DT, ATP6V0D2, ATP6V0E1P4, ATP6V0E2, ATP6V0E2-AS1, ATP6V1B1-AS1, ATP6V1D, ATP6V1E2, ATP6V1F, ATP6V1FP2,
ATP6V1G2, ATP6V1G2-DDX39B, ATP7A, ATP7B, ATP8B1-AS1, ATP8B2, ATP8B3, ATP8B4, ATPAF2, ATPSCKMT, ATR, ATRN, ATRX, ATXN1, ATXN2L, ATXN3, ATXN7, ATXN7L1, ATXN7L2, ATXN7L3, ATXN7L3-AS1, ATXN7L3B, AUNIP, AUP1, AURKA,
AUTS2, AVPR1B, AVPR1B-DT, AXDND1, AXIN1, AXL, AZGP1P1, AZGP1P2, AZI2, AZIN1, B2M, B3GALNT2, B3GLCT, B3GNT5, B3GNT7, B4GALNT1, B4GALT2, B4GALT3, B4GALT4, B4GALT6, B9D1, BAALC, BACC1, BACE1, BACH2,
BAG1, BAG6, BAHCC1, BAHD1, BAIAP2, BAIAP2L1, BAIAP3, BAK1, BAMBI, BANF1, BANP, BARHL1, BASP1, BATF2, BATF3, BAX, BAZ2A, BAZ2B, BBS12, BBS2, BBS4, BBS9, BCAM, BCAN-AS2, BCAP29,
BCAP31, BCAR1, BCAS2, BCAS3, BCAS4, BCAT2, BCCIP, BCKDHA, BCKDK, BCL11B, BCL2, BCL2L1, BCL2L12, BCL2L13, BCL2L2, BCL2L2-PABPN1, BCL6B, BCL7A, BCL7B, BCL7C, BCL9, BCL9L, BCO2, BCOR, BCORL1,
BCORP1, BCR, BCRP2, BCS1L, BCYRN1, BDH2, BDNF, BEAN1, BECN1, BEND3, BEND6, BEST1, BHLHE22-AS1, BHLHE40, BHLHE40-AS1, BICD2, BICDL1, BICDL2, BICRA, BICRAL, BIK, BIN1, BIRC2, BIRC3, BIRC7,
BIVM, BLACAT1, BLOC1S2, BLOC1S3, BLOC1S4, BLOC1S5, BLOC1S5-TXNDC5, BLTP1, BLTP2, BLTP3A, BLTP3B, BLTP3B-DT, BLVRA, BMF, BMP1, BMP7, BMS1, BMS1P1, BNC2, BNC2-AS1, BNIP1, BNIP3L, BOD1L1, BOLA3, BOLA3-DT,
BOLL, BORA, BORCS5, BORCS7, BORCS8, BPGM, BPHL, BPIFA2, BPTF, BRAP, BRAT1, BRCA2, BRD10, BRD2, BRD3, BRD4, BRD7, BRD9P1, BRI3BP, BRINP2, BRK1, BRME1, BROX, BRPF1, BRPF3,
BRSK1, BRSK2, BRWD1, BRWD3, BSCL2, BSN, BSN-DT, BTAF1, BTBD10, BTBD18, BTC, BTF3, BTG1, BTK, BTN2A1, BTN2A2, BTN2A3P, BUB1, BUB1B, BUB3, BUD13, BUD13-DT, BUD31, BX072579.2, BX322234.2,
BX323046.1, BYSL, BZW1, BZW1-AS1, C10orf88, C10orf88B, C10orf90, C11orf68, C11orf71, C11orf96, C12orf42, C12orf76, C14orf119, C15orf40, C15orf61, C16orf95-DT, C17orf113, C18orf32, C18orf54, C19orf12, C19orf38, C19orf47, C19orf48P, C1GALT1, C1GALT1C1,
C1orf105, C1orf210, C1orf220, C1orf35, C1orf50, C1orf52, C1orf56, C1orf74, C1QBP, C1QL1, C1QL3, C1QL4, C1QTNF1, C1QTNF5, C1QTNF6, C1QTNF8, C1R, C1RL, C1S, C20orf203, C20orf96, C22orf23, C2CD3, C2CD5, C2orf15,
C2orf42, C2orf69, C3orf36, C3orf49, C3orf85, C4orf33, C4orf36, C4orf46, C5, C5AR1, C5orf15, C5orf22, C5orf24, C5orf47, C6orf136, C6orf89, C7orf57, C8G, C8orf44, C9, CA1, CA11, CA13, CA2, CA5AP1,
CA5BP1, CA8, CAAP1, CAB39, CAB39L, CABIN1, CABLES2, CABP1, CABP1-DT, CACFD1, CACHD1, CACNA1A, CACNA1D, CACNA1H, CACNA2D4, CACNB1, CACNB3, CACNG7, CACTIN, CACUL1, CACYBP, CADPS2, CAGE1, CALB1, CALB2,
CALCA, CALCB, CALCP, CALCRL, CALHM5, CALM1, CALM2, CALR, CALU, CAMK2B, CAMK2D, CAMKK2, CAMLG, CAMTA2, CAND1, CANT1, CANX, CAP1, CAPN1, CAPN1-AS1, CAPN14, CAPN2, CAPN7, CAPNS1, CAPRIN2,
CAPS2, CARD10, CARD19, CARD8, CARF, CARHSP1, CARM1, CARMIL1, CARMIL2, CARNMT1, CARS2, CASC11, CASC18, CASC3, CASK, CASKIN2, CASP10, CASP2, CASP3, CASP4, CASP6, CASP7, CASP8AP2, CASP9, CASTOR1,
CASTOR2, CASTOR3P, CASZ1, CATIP, CATSPER4, CATSPERD, CATSPERG, CAV1, CBFA2T2, CBFA2T3, CBL, CBLC, CBLL1, CBLL1-AS1, CBLN2, CBLN3, CBR3-AS1, CBR4, CBX2, CBX4, CBX5, CBX7, CBY1, CC2D1A, CC2D1B,
CC2D2A, CC2D2B, CCAR1, CCBE1, CCDC102B, CCDC106, CCDC110, CCDC12, CCDC124, CCDC125, CCDC127, CCDC138, CCDC142, CCDC144A, CCDC144CP, CCDC144NL, CCDC149, CCDC150, CCDC159, CCDC162P, CCDC163, CCDC167, CCDC170, CCDC171, CCDC174,
CCDC175, CCDC177, CCDC178, CCDC184, CCDC192, CCDC194, CCDC196, CCDC24, CCDC3, CCDC33, CCDC42, CCDC47, CCDC57, CCDC59, CCDC6, CCDC62, CCDC66, CCDC7, CCDC77, CCDC81, CCDC83, CCDC85A, CCDC86, CCDC86P2, CCDC87,
CCDC88B, CCDC88C, CCDC90B, CCDC93, CCDC97, CCDC9B, CCER1, CCHCR1, CCKBR, CCL13, CCL16, CCL27, CCL3-AS1, CCN1, CCN5, CCNB1, CCNB3, CCND1, CCND3, CCNDBP1, CCNF, CCNG2, CCNH, CCNI, CCNI2,
CCNJL, CCNL1, CCNQ, CCNT2, CCNY, CCR1, CCR3, CCR5, CCS, CCSAP, CCSER2, CCT3, CCT4, CCT5, CCT6A, CCT6B, CCT7, CCZ1, CCZ1B, CCZ1P1, CD101, CD109, CD164, CD19, CD22,
CD24, CD247, CD274, CD276, CD300LG, CD320, CD3D, CD3E, CD4, CD55, CD59, CD63, CD72, CD80, CD8A, CDAN1, CDC14A, CDC14B, CDC20, CDC25B, CDC34, CDC37, CDC42, CDC42BPB, CDC42BPG,
CDC42EP4, CDC42SE1, CDC6, CDC7, CDC73, CDCA2, CDCA3, CDCA4, CDCA8, CDH12, CDH17, CDH22, CDH23, CDH24, CDH26, CDH4, CDHR1, CDHR2, CDHR3, CDIN1, CDIPT, CDIPTOSP, CDK11A, CDK12, CDK13,
CDK14, CDK16, CDK17, CDK18, CDK2AP1, CDK2AP2, CDK3, CDK4, CDK5, CDK5RAP2, CDK5RAP3, CDK6, CDK6-AS1, CDK9, CDKAL1, CDKL1, CDKL4, CDKN1B, CDKN1C, CDKN2B-AS1, CDKN2D, CDKN3, CDNF, CDR2, CDRT15P3,
CDS2, CDV3, CDYL, CEACAM1, CEACAM7, CEBPA, CEBPA-DT, CEBPB, CEBPD, CEBPZOS, CELA3B, CELF1, CELF2-AS2, CELF3, CELF5, CEMIP, CEMIP2, CEMP1, CENATAC, CENPB, CENPBD1P, CENPI, CENPL, CENPN, CENPO,
CENPS, CENPS-CORT, CENPT, CEP104, CEP120, CEP135, CEP152, CEP162, CEP170, CEP192, CEP20, CEP250, CEP295, CEP57L1, CEP63, CEP70, CEP72, CEP78, CEP83, CEP83-DT, CEP85, CERCAM, CEROX1, CERS5, CERS6,
CES3, CES5A, CFAP126, CFAP20, CFAP206, CFAP20DC-AS1, CFAP251, CFAP276, CFAP410, CFAP418, CFAP46, CFAP52, CFAP54, CFAP58, CFAP58-DT, CFAP61, CFAP65, CFAP68, CFAP69, CFAP74, CFAP97, CFDP1, CFL1, CFL1P1, CFLAR,
CFLAR-AS1, CGB1, CGB2, CGGBP1, CGN, CGRRF1, CHCHD1, CHCHD10, CHCHD4, CHCHD5, CHCHD6, CHCT1, CHD1, CHD1L, CHD2, CHD4, CHD8, CHD9, CHDH, CHEK1, CHERP, CHFR, CHGB, CHIT1, CHLSN,
CHMP1B, CHMP2A, CHMP2B, CHMP5, CHMP6, CHMP7, CHN2, CHODL, CHORDC1, CHP1, CHRM1-AS1, CHRNA2, CHRNA5, CHRNA7, CHRNB1, CHRNE, CHST11, CHST12, CHST13, CHST7, CHTF18, CHTF8, CHTOP, CIAO3, CIAPIN1,
CIB2, CIB4, CIC, CIDEB, CIITA, CILK1, CILP, CIMAP3, CIMIP2A, CIMIP2C, CIMIP5, CIMIP6, CIPC, CIRBP, CISD1, CISD2, CISTR, CIT, CITED2, CITED4, CIZ1, CKAP2, CKAP2-DT, CKLF, CKLF-CMTM1,
CKMT2-AS1, CKS1B, CKS2, CLASP1, CLASP2, CLCF1, CLCN2, CLCN3, CLCN7, CLDN1, CLDN14, CLDN16, CLDN23, CLDN34, CLDN4, CLDN6, CLEC12B, CLEC16A, CLEC17A, CLEC2B, CLECL1P, CLGN, CLIC4, CLIP1, CLK2,
CLK3, CLN5, CLN6, CLN8, CLN8-AS1, CLNS1A, CLOCK, CLPB, CLPS, CLPTM1, CLPTM1L, CLSTN2, CLSTN3, CLTA, CLTB, CLTCL1, CLU, CLUH, CLUL1, CLVS1, CMAHP, CMC1, CMC2, CMPK2, CMTM3,
CMTM4, CMTR2, CNBD2, CNBP, CNEP1R1, CNGB1, CNIH1, CNIH2, CNKSR1, CNKSR3, CNN2, CNN3, CNNM2, CNOT1, CNOT10, CNOT11, CNOT4, CNOT7, CNOT8, CNOT9, CNPY1, CNPY2, CNPY4, CNR1, CNST,
CNTD1, CNTN2, CNTN3, CNTNAP2, CNTROB, COA3, COASY, COBLL1, COG1, COG2, COG4, COG6, COG8, COIL, COL13A1, COL14A1, COL16A1, COL17A1, COL1A1, COL20A1, COL22A1, COL23A1, COL27A1, COL4A2-AS2, COL6A2,
COL6A4P1, COL8A2, COL9A2, COLCA1, COLGALT1, COLGALT2, COLQ, COMMD1, COMMD2, COMMD6, COMMD7, COMMD8, COMP, COMT, COMTD1, COP1, COPB2, COPB2-DT, COPE, COPG1, COPRS, COPS5, COPS7A, COPS7B, COPS8,
COPZ1, COPZ2, COQ10A, COQ10B, COQ2, COQ4, COQ6, COQ8A, COQ8B, COQ9, CORO1A, CORO1C, CORO2A, CORO6, CORO7, CORO7-PAM16, COX14, COX15, COX17, COX18, COX19, COX20, COX6A1, COX6C, COX6CP7,
COX7A2L, COX7B, COX8C, COXFA4L3, CPA3, CPAMD8, CPEB2, CPEB4, CPED1, CPLANE2, CPLX2, CPNE1, CPNE3, CPNE4, CPNE5, CPNE7, CPNE8, CPOX, CPSF1, CPSF1P2, CPSF3, CPSF4L, CPSF7, CPT1B, CPT1C,
CPTP, CPVL, CR2, CRABP2, CRACD, CRACDL, CRB2, CRBN, CREB3, CREB3L1, CREB3L2, CREB3L4, CREB5, CREBBP, CREBZF, CREG2, CRELD1, CREM, CRHR1, CRHR2, CRIP1, CRIP3, CRIPT, CRKL, CRLF1,
CRLF2, CRLF3, CRLS1, CRNKL1, CROCC, CROCCP2, CRTAM, CRTC1, CRTC3, CRX, CRYBB2P1, CRYBG1, CRYGS, CRYL1, CRYM, CRYZ, CRYZL2P, CRYZL2P-SEC16B, CS, CSAG1, CSAG4, CSDE1, CSF1, CSF3R, CSGALNACT1,
CSH2, CSHL1, CSK, CSMD1, CSMD3, CSNK1A1, CSNK1D, CSNK1E, CSNK1G1, CSNK2A1, CSNK2A2, CSNK2B, CSPP1, CST9, CSTBP1, CSTF1, CT45A1, CT45A10, CT55, CT62, CT70, CT75, CTBP1, CTBP2, CTC1,
CTCFL, CTDNEP1, CTDP1, CTDP1-DT, CTDSPL, CTHRC1, CTNNA1, CTNNA3, CTPS2, CTR9, CTSA, CTSB, CTSH, CTTN, CTTNBP2, CUEDC1, CUEDC2, CUL4A, CUL5, CUL9, CUTA, CUTC, CUX1, CUX2, CWC15,
CWC27, CX3CL1, CXADR, CXCL12, CXCL2, CXCR5, CXorf38, CXorf66, CXXC1, CXXC4, CXXC5, CXXC5-AS1, CYB561, CYB561D1, CYB561D2, CYB5A, CYB5D1, CYC1, CYCS, CYFIP2, CYP1B1, CYP1B1-AS1, CYP20A1, CYP26A1, CYP2AB1P,
CYP2E1, CYP2R1, CYP4A11, CYP4F12, CYP4V2, CYP51A1, CYP51A1-AS1, CYP7B1, CYREN, CYRIB, CYSRT1, CYTH1, CYTH4, CYTOR, CZIB, CZIB-DT, DAAM1, DAAM2, DAB1, DAB2, DAD1, DAGLA, DAGLB, DALRD3, DAND5,
DAP3, DAPK1, DAPK2, DARS2, DAXX, DAZAP1, DBF4, DBIL5P, DBNDD1, DCAF1, DCAF10, DCAF11, DCAF12, DCAF17, DCAF8, DCBLD2, DCC, DCDC2, DCLRE1B, DCP1A, DCP1B, DCPH1, DCTD, DCTN1, DCTN4,
DCTN5, DCTPP1, DCUN1D2, DCUN1D3, DCUN1D4, DCXR, DCXR-DT, DDAH2, DDB2, DDN, DDOST, DDR1, DDR2, DDX10, DDX11, DDX11-AS1, DDX11L10, DDX11L2, DDX11L5, DDX18, DDX21, DDX23, DDX25, DDX3P2, DDX41,
DDX42, DDX46, DDX47, DDX49, DDX5, DDX55, DDX56, DDX6, DEAF1, DECR1, DECR2, DEDD2, DEF6, DEF8, DEFB1, DEFB121, DEFB123, DEGS1, DEK, DENND1A, DENND1C, DENND2B, DENND3, DENND4B, DENND5A,
DENND6B, DENR, DEPDC5, DESI1, DESI2, DET1, DFFB, DGAT1, DGAT2, DGCR8, DGKA, DGKD, DGKG, DGKQ, DGKZ, DGLUCY, DHDDS, DHH-AS1, DHODH, DHPS, DHRS12, DHRS13, DHRS4-AS1, DHRS7, DHRS7B,
DHX15, DHX16, DHX29, DHX30, DHX34, DHX8, DHX9, DIABLO, DIAPH1, DIAPH1-AS1, DIDO1, DIO3, DIO3OS, DIP2A, DIP2B, DIPK2A, DIRAS2, DIRC3, DIS3, DIS3L2, DISC1, DISP3, DIXDC1, DKC1, DKK1,
DKKL1, DLC1, DLD, DLEU2, DLG3, DLG4, DLG5, DLGAP1, DLGAP4, DLL1, DLL3, DLL4, DLST, DLX6, DMAC2, DMAC2L, DMAP1, DMC1, DMKN, DMPK, DMTN, DMXL2, DNA2, DNAAF1, DNAAF19,
DNAAF3, DNAAF9, DNAH1, DNAH10, DNAH14, DNAH2, DNAH7, DNAI4, DNAJA2, DNAJA2-DT, DNAJA3, DNAJB1, DNAJB12, DNAJB13, DNAJB2, DNAJB4, DNAJB5, DNAJB6, DNAJB8, DNAJB9, DNAJC11, DNAJC12, DNAJC2, DNAJC28, DNAJC5,
DNAJC7, DNAJC8, DNAL1, DNASE1, DNASE2, DNER, DNLZ, DNM1, DNM1L, DNM2, DNMT1, DNMT3A, DNPH1, DNTTIP1, DNTTIP2, DOC2A, DOCK2, DOCK5, DOCK6, DOCK8, DOHH, DOK2, DONSON, DOP1A, DORIP1,
DOT1L, DPAGT1, DPCD, DPEP2NB, DPF1, DPF2, DPH7, DPP3, DPP7, DPP8, DPP9, DPY19L1, DPY30, DPYSL2, DPYSL3, DRAM1, DRAP1, DRC12, DRC2, DRC3, DRC4, DRD1, DRD3, DRG2, DROSHA,
DSC2, DSCAML1, DSE, DSEL-AS1, DSG2, DSN1, DST, DTD1, DTD2, DTL, DTNA, DTNB, DTWD1, DTWD2, DTX1, DTX4, DUS4L, DUSP1, DUSP10, DUSP11, DUSP12, DUSP13B, DUSP16, DUSP18, DUSP23,
DUSP26, DUSP3, DUSP6, DUSP7, DVL1, DXO, DYM, DYNC1I2, DYNC1LI2, DYNC2H1, DYNC2I1, DYNC2I2, DYNC2LI1, DYNLL1, DYNLRB1, DYNLRB2, DYNLT1, DYNLT2B, DYRK1B, DYRK2, DYRK4, DYSF, DZANK1, E2F1, E2F3,
E2F4, E2F6, EARS2, EBAG9, EBAG9P1, EBF1, EBLN3P, EBP, ECE1, ECE2, ECHDC2, ECI1, ECI2, ECI2-DT, ECT2, EDAR, EDC3, EDC4, EDEM2, EDF1, EDN1, EDN2, EDRF1, EED, EEF1A1,
EEF1A1P23, EEF1A1P4, EEF1A1P45, EEF1AKMT1, EEF1D, EEF2, EEF2K, EEF2KMT, EEIG2, EFCAB11, EFCAB12, EFCAB5, EFCAB7, EFEMP2, EFHB, EFHD1, EFL1, EFNA1, EFNA3, EFNA4, EFNA4-EFNA3, EFNA5, EFNB2, EFTUD2, EGFL8,
EGLN2, EGLN3, EGR2, EGR3, EHBP1, EHD1, EHD2, EHD3, EHF, EHMT1, EI24, EID1, EID2, EID2B, EIF1, EIF1AD, EIF1AX, EIF1B, EIF1P4, EIF1P5, EIF2AK1, EIF2AK3, EIF2AK4, EIF2B3, EIF2B4,
EIF2B5, EIF2D, EIF2S1, EIF2S2, EIF2S3, EIF3A, EIF3D, EIF3E, EIF3F, EIF3G, EIF3H, EIF3J, EIF3J-DT, EIF3K, EIF3KP1, EIF4A2, EIF4A3, EIF4E, EIF4E2, EIF4E3, EIF4ENIF1, EIF4G3, EIF4H, EIF5A, EIF5B,
ELAC2, ELAPOR1, ELAPOR2, ELAVL1, ELF2, ELF3, ELF4, ELFN1, ELK4, ELL, ELL2, ELL3, ELMO1, ELMO3, ELMOD2, ELN, ELOA-AS1, ELOA2, ELOF1, ELOVL1, ELOVL2, ELOVL2-AS1, ELOVL6, ELOVL7, ELP1,
ELP2, ELP3, ELP5, ELP6, EMC1, EMC10, EMC6, EML1, EML2, EML3, EML4, EMSY, ENAH, ENC1, ENDOG, ENDOV, ENGASE, ENKD1, ENO1, ENO1-AS1, ENOSF1, ENPP1, ENPP3, ENSG00000004866, ENSG00000064489,
ENSG00000105793, ENSG00000105889, ENSG00000111780, ENSG00000111850, ENSG00000119812, ENSG00000120341, ENSG00000120709, ENSG00000124224, ENSG00000124593, ENSG00000132832, ENSG00000139323, ENSG00000142539, ENSG00000144785, ENSG00000145075, ENSG00000145979, ENSG00000149557, ENSG00000150526, ENSG00000154874, ENSG00000156273, ENSG00000158169, ENSG00000159216, ENSG00000159247, ENSG00000162840, ENSG00000163156, ENSG00000166104
